MPO Gene-Phenotype Associations
Organism: Mus musculus (genes given as human orthologs)
Source: Harmonizome
observed phenotypes of transgenic mice collected from mouse phenotyping studies

increased fetal derived definitive erythrocyte cell number: TTC7A
  increased number of fetal liver derived enucleated erythrocytes, which mature in macrophage islands within the liver, enucleate, and then enter the bloodstream; these resemble adult erythrocytes in that they are small (3- to 6- times smaller than primitive erythrocytes) and produce adult hemoglobins (Mammalian Phenotype Ontology, MP_0011242)
absent trigeminal nerve connections to hindbrain: ERBB2, NRG1
  missing axonal connection from the trigeminal ganglion to the pons and medulla oblongata (Mammalian Phenotype Ontology, MP_0001069)
abnormal maxillary nerve morphology: CYP26A1, MEGF8
  any structural anomaly of the sensory nerve subdivision of the trigeminal nerve that transmits sensory information from the palate, upper teeth and gingiva, the skin between the palpebral fissure and the mouth, and from the nasal cavity and maxillary sinuses (Mammalian Phenotype Ontology, MP_0009799)
small notochord: DACT1
  reduced size of the axial fibrocellular cord in embryos around which develops the vertebral primordia (Mammalian Phenotype Ontology, MP_0004710)
absent scala media: GBX2, HOXA1, SHH, SIX1, SLC12A2
  missing spiral tube within the cochlea that contains the organ of Corti, the neuroepithelial receptor organ for hearing (Mammalian Phenotype Ontology, MP_0000033)
increased total retina thickness: ALDH1A3, GLI3, MAB21L1, PROX1, SCRIB
  increased width of the retina through the center plane (Mammalian Phenotype Ontology, MP_0011964)
abnormal cd8 positive, alpha-beta intraepithelial t cell morphology: ABCB1, CCR6, IGHM, IL2, PIGR, RORC
  any structural anomaly of a CD8-positive, alpha-beta T cell of the columnar epithelia such as in the gastrointestinal tract; intraepithelial T cells often have distinct developmental pathways and activation requirements (Mammalian Phenotype Ontology, MP_0008401)
decreased enterocyte cell number: MAD2L2, TCF7L2, TP73
  fewer than expected number of the epithelial cells that have an apical plasma membrane folded into microvilli to provide ample surface for the absorption of nutrients from the intestinal lumen (Mammalian Phenotype Ontology, MP_0000339)
myocardial hypertrophy: PEPD
  an increase in size of the myocardium, not due to increased cell number (Mammalian Phenotype Ontology, MP_0010633)
small facial motor nucleus: CNTFR, HOXA1, HOXB1, NTRK2, PHOX2B
  reduced size of the group of motor neurons residing in the pons that innervate the muscles of facial expression (Mammalian Phenotype Ontology, MP_0000910)
decreased interleukin-21 secretion: BATF, CD84, ICOS, IL21R, SH2D1A
  reduction in the production or release of a pleiotropic cytokine that regulates immunoglobulin production, plasma cell and Th17 T cell differentiation, CD8+ T cell expansion, and inhibits antigen presentation by dendritic cells (Mammalian Phenotype Ontology, MP_0009058)
abnormal eye anterior chamber depth: PXDN
  anomaly in the distance between the iris and the cornea at the center plane (maximum distance) of the anterior chamber, compared to controls (Mammalian Phenotype Ontology, MP_0011960)
decreased pancreatic acinar cell number: GDF11, IFT88, INVS, SEC23B
  reduced number of the secretory cells of the exocrine pancreas that produce fluid containing digestive enzymes (Mammalian Phenotype Ontology, MP_0009149)
increased rhabdomyosarcoma incidence: MAD1L1, PTCH1, TP53, TP53BP2
  greater than the expected number of a malignant tumor derived from skeletal (striated) muscle, occurring in a specific population in a given time period (Mammalian Phenotype Ontology, MP_0002036)
abnormal ventral coat pigmentation: ASIP, KIT, KITLG, TBX19, USF2
  irregular or unusual pigmentation of ventrum hair in relation to control animals (Mammalian Phenotype Ontology, MP_0008237)
absent bone trabeculae: FAM20C, KL, MIA3, TNFRSF11B
  absence of intersecting plates and spicules in cancellous bone which form a meshwork of intercommunicating spaces filled with blood vessels and marrow; in mature bone, the trabeculae are aligned in parallel with the lines of major compressive or tensile force (Mammalian Phenotype Ontology, MP_0010870)
abnormal circulating apolipoprotein level: BPNT1, OSBPL8
  anomaly in the amount in the blood of a protein that is frequently a component of a lipoprotein complex (Mammalian Phenotype Ontology, MP_0010332)
abnormal kidney outer medulla inner stripe morphology: NFAT5
  any structural anomaly of the deep, centrally located portion of the renal outer medulla that is traversed by thin descending and thick ascending portions of the loops of Henle (Mammalian Phenotype Ontology, MP_0011378)
abnormal line of schwalbe morphology: BMP4, FOXC1
  any structural anomaly of the thickened peripheral margin of the vitreous membrane of the cornea (Mammalian Phenotype Ontology, MP_0006250)
small scala tympani: POU3F4, SLC26A4
  volume reduction of the division of the spiral canal of the cochlea lying on the basal side of the spiral lamina (Mammalian Phenotype Ontology, MP_0004862)
absent alisphenoid bone: MN1, PRRX1, TGFB2
  absence of the broad curved wing like expanses on each side of the sphenoid bone in adults; may exist independently in the young (Mammalian Phenotype Ontology, MP_0004458)
abnormal sesamoid bone of gastrocnemius morphology: ANKH, FSTL1
  any structural anomaly of the small sesamoid bones situated behind the condyles of the femur (Mammalian Phenotype Ontology, MP_0009005)
abnormal complement protein level: CFH, LYN
  deviation from the normal levels, or accumulation of the proteins that act sequentially to allow for the direct killing of microbes, the disposal of immune complexes, and the regulation of other immune processes (Mammalian Phenotype Ontology, MP_0011566)
absent hindlimb: FGF10, FGFR2, RBL2, SHH, TP63, WNT3A
  absence of the projecting caudal-most paired appendages of an animal trunk, used in particular for movement and grasping; usually denotes the legs or back limbs in mammalian species (Mammalian Phenotype Ontology, MP_0000557)
increased glucagonoma incidence: MEN1
  greater than the expected number of a benign epithelial neoplasm with a glandular organization arising in the pancreatic islet alpha cells, occurring in a specific population in a given time period; these tumors secrete excess glucagon (Mammalian Phenotype Ontology, MP_0003365)
increased circulating interleukin-9 level: NLRP3
  increase in the amount in the blood of a multifunctional cytokine secreted by primarily by activated TH2 cells that may play a role as a regulator of allergic inflammation, and has been shown to enhance the growth and differentiation of mast cells, and can act on a variety of other immune cells (Mammalian Phenotype Ontology, MP_0008629)
small zygomatic bone: ALX1, EDNRA, GJA1, HRAS, SIX1, TFAP2A
  reduced size of the quadrilateral bone that forms the prominence of the cheek (Mammalian Phenotype Ontology, MP_0004468)
atrium myocardium hypoplasia: NTF3
  underdevelopment or reduced size, usually due to a reduced number of cells, of the atrial part of the heart myocardium (Mammalian Phenotype Ontology, MP_0010501)
bulbourethral gland hyperplasia: NKX3-1, TGFB2
  overdevelopment or increased size, usually due an increased number of cells in the bulbourethral gland (Mammalian Phenotype Ontology, MP_0001170)
decreased enteric neural crest cell proliferation: PHOX2B
  reduced ability of the enteric neural crest cells to undergo rapid expansion by cell division (Mammalian Phenotype Ontology, MP_0013005)
